GO term: negative regulation of glial cell migration
Species: Homo sapiens
Database: Gene Ontology annotations
Description: Any process that stops, prevents or reduces the frequency, rate or extent of glial cell migration.
Identifier: GO:1903976
Synonyms: down regulation of glia cell migration; down regulation of glial cell migration; down-regulation of glia cell migration; down-regulation of glial cell migration; downregulation of glia cell migration; downregulation of glial cell migration
Parent terms: is a negative regulation of cell migration; is a regulation of glial cell migration
Regulates: negatively regulates glial cell migration
Child terms with annotated genes: negative regulation of Schwann cell migration (1); negative regulation of microglial cell migration (1)
Aspect: biological process
Evidence codes: IEA electronic annotation; ISS sequence or structural similarity

Genes annotated directly (2):
- ATP1B2 (ATPase Na+/K+ transporting subunit beta 2): involved in, IEA; ISS PMID:12887597
- IDH2 (isocitrate dehydrogenase (NADP(+)) 2): involved in, IEA

Further genes annotated to more specific terms (2):
CERS2 STAP1
